cytoplasmic microtubule
Candida tropicalis MYA-3404, Gene Ontology annotations

Any microtubule in the cytoplasm of a cell.

Identifier: GO:0005881
Parent terms: is a microtubule; part of cytoplasm
Aspect: cellular component
Evidence codes: IEA electronic annotation

Genes annotated directly (1):
- CTRG_02518 (uncharacterized protein): located in, IEA
